Organism: Homo sapiens
Source: Harmonizome dataset CTD Gene-Chemical Interactions
Set type: chemical
Association: gene-chemical associations by manual literature curation
Measurement: association by literature curation

Genes (16):
BCL2L1, CASP3, CFLAR, CXCL8, EGFR, FGF23, H2AX, MALT1, MAPK1, NFKB1, PARP1, PTH, REL, RELA, SLC34A1, TNFAIP3

Set: Protein Kinase Inhibitors
An EC 2.7.* (P-containing group transferase) inhibitor that interferes with the action of protein kinases. (Chemical Entities of Biological Interest Ontology, CHEBI_37699)
Link: http://ctdbase.org/detail.go?type=chem&acc=D047428
